GO term: IMP metabolic process
Species: Schizosaccharomyces pombe
Database: Gene Ontology annotations
Description: The chemical reactions and pathways involving IMP, inosine monophosphate.
Identifier: GO:0046040
Synonyms: IMP metabolism
Parent terms: is a purine ribonucleotide metabolic process; is a purine ribonucleoside monophosphate metabolic process
Child terms with annotated genes: IMP biosynthetic process (10); IMP catabolic process (1)
Aspect: biological process
Evidence codes: IBA biological aspect of ancestor

Genes annotated directly (1):
- ade2 (adenylosuccinate synthetase Ade2): involved in, IBA

Further genes annotated to more specific terms (11):
isn1, ade5, ade1, ade8, ade3, ade7, ade4, hpt1, ada1, ade6, ade10
